NFE2L2 (NFE2 like bZIP transcription factor 2) (part 1 of 6)
Homo sapiens, UniBind robust binding sites

Method: ChIP-seq peaks with a well-placed motif match, within 1000 bases of a transcription start site; from most of the collection's experiments

Genes with a site, most supported first (15361):
GSR, PRDX1, NRDC, SLC3A2, MAFG, MAFG-AS1, KEAP1, AC026803.2, SFXN5, Z82244.1, SH3TC1, GCLC, LINC-PINT, MKLN1, AC114489.1, RNU5D-1, GCLM, BCAN-AS2, LAMC1, LBR, NHLRC2, DCLRE1A, HTATIP2, P2RY6, ENSG00000255966,
GABARAPL1, AC022509.4, KMT2D, TXNRD1, PSMD9, ENSG00000256950, AC069503.4, UBC, MIR5188, PRECSIT, PSMA3, MIR4710, UNKL, ABCA3, ABCA17P, ZNF771, LOC388282, NQO1, NQO1-DT, AP1G1, ATXN1L, MIR22HG, WDR81, MAP2K3, ENSG00000263370,
RFFL, PSMD3, DBF4B, MFSD11, SRSF2, MIR636, GDF15, REX1BD, AC010504.1, ENSG00000289845, CLIP4, ACYP2, ENSG00000289065, TMEM37, NFE2L2, AC079305.1, STAT4-AS1, AL035420.1, NORAD, AL161937.1, LINC01275, LINC01270, DGCR6L, AC007663.3, Z82244.2,
NXPE3, LIN54, LUCAT1, Metazoa_SRP, G3BP1, LOC100652758, LARP1, ENSG00000289637, ME1, ENSG00000288551, GPR146, YWHAG, ZNF3, IFRD1, DNAI1, FAM219A, TXN, PIR, IKBKG, KIF1B, AL354956.1, EFHD2, LOC124903852, ENSG00000235549, RPS8,
AL592166.1, SNORD55, YIPF1, DNTTIP2, AHCYL1, PHTF1, S100A2, AL162591.2, SHC1, PRCC, Z99943.1, ENSG00000250762, ATP1B1, Z97198.1, ENSG00000232296, GUK1, C1orf198, LINC01348, GNG4, LGALS8, LGALS8-AS1, BX323046.2, ENSG00000291045, ENKUR, CREM,
AL392046.1, BMS1, CTNNA3, AIFM2, ASCC1, ANAPC16, ENSG00000231471, GHITM, AL603756.1, IDE, KIF11, ARHGAP19, ARHGAP19-SLIT1, BLOC1S2, GSTO1, SMC3, TIAL1, SLC67A1, MIR6073, UEVLD, DCDC1, ALKBH3, ENSG00000246250, ENSG00000289259, ENSG00000289883,
FOSL1, KDM2A, CLCF1, ENSG00000256514, AP003419.3, ENSG00000256347, RBM7, C11orf71, ENSG00000255663, AP004609.1, USP2-AS1, ENSG00000229386, LINC00942, MIR200CHG, C1S, EPS8, Y_RNA, ENSG00000258101, TUBA1C, PTGES3, ENSG00000278400, STAT6, TBK1, AC135279.4, TBC1D15,
SLC41A2, AC009731.1, AC084018.2, ABCB9, OGFOD2, ENSG00000256028, IFT88, LOC105370103, POMP, ENSG00000289569, LINC00426, ENSG00000288767, LINC00563, TRAJ6, TRAJ5, ABHD4, AC243965.2, EGLN3, L3HYPDH, SLC38A6, ENSG00000289180, ENSG00000258689, ACYP1, ZC2HC1C, GTF2A1,
GTF2A1-AS1, ENSG00000259775, KLC1, GABRB3, EMC4, ENSG00000280396, ENSG00000259265, PAQR5, HEXA, HEXA-AS1, ENSG00000260729, DET1, PRC1-AS1, RAB40C, SRRM2-AS1, AC130651.1, ALDOA, AC093512.1, AC026471.4, ADGRG1, KIFC3, ENSG00000260156, OSGIN1, CAMKK1, NLRP1,
BLMH, ATP6V0A1, SP2, ENSG00000264920, CLTC, AC091271.1, PSMD12, ARSG, TRIM47, NPLOC4, TSPAN10, MILIP, ASPSCR1, SLC16A3, TEX19, ENSG00000262001, DLGAP1-AS6, GNAL, AP005137.2, AFG3L2, MRO, TXNL1, FECH, ENSG00000266304, PLPP2,
TNFSF9, ZNF791, ZNF490, TPM4, EPS15L1, ENSG00000289330, ENSG00000288919, PLD3, NUMBL, COQ8B, SLC1A5, MIR3190, MIR3191, RRM2, TRIM54, RNU6-634P, ENSG00000226756, ENSG00000235035, AC017002.6, PAX8, AC104653.2, RNU4ATAC, ENSG00000265451, LRP1B, AC083900.1,
TUBA4A, TUBA4B, RNA5SP122, ING5, SDCBP2, SDCBP2-AS1, HM13-AS1, ENSG00000235214, AL162458.1, ZMYND8, ENSG00000289848, ADRM1, AJ009632.2, CYYR1-AS1, ENSG00000156273, AP001053.1, TOM1, AL008635.1, PRR5, LOC124905134, TBC1D22A, TRCR1, PANX2, BHLHE40-AS1, ENSG00000226427,
NKIRAS1, AC006058.3, TREX1, ARF4, ENSG00000272146, ZBTB20, AC073288.1, ABCC5-AS1, ALG3, EEF1AKMT4, EEF1AKMT4-ECE2, ENSG00000197099, PCYT1A, SLC26A1, ENSG00000250634, TLR6, UCHL1, UCHL1-DT, LINC03140, ENSG00000145391, IL15, AC074194.1, LINC02226, MIR4458HG, AC091965.1,
LOC100419318, OXCT1, PELO-AS1, POC5, LYSMD3, AC123595.1, AC123595.2, LYRM7, ENSG00000288758, VTRNA1-1, ENSG00000292256, VTRNA1-2, RBM27, RBM27-POU4F3, SLC36A1, ENSG00000289702, LOC105377730, ENSG00000289170, HNRNPAB, ENSG00000289390, CANX, ENSG00000271361, ENSG00000288612, ENSG00000234261, C6orf62,
ENSG00000288851, H4C8, ENSG00000289447, ZSCAN31, MDC1, TUBB, BRD2, AL645941.1, LINC01564, DST, BEND6, LCAL1, LINC02535, NDUFAF4, ENSG00000287933, TPD52L1, ADAT2, PEX3, LPAL2, ZFAND2A, ZFAND2A-DT, AC073333.1, ENSG00000196295, LOC124901619, PURB,
AC004854.2, PNPLA8, AKR1B10, AC004918.4, ENSG00000288997, CHPF2, RHEB, BRF2, ENSG00000253227, RN7SL329P, TRIB1, PVT1, JRK, SACK1H, MIR4664, AL451137.2, VCP, TMC1, ZNF169, MSANTD3, RAD23B, AMBP, ATP6V1G1, NIBAN2, STXBP1,
LOC124900275, ASB6, SSNA1, ANAPC2, TBL1X, FTX, ATAD3A, CDK11A, ENSG00000227775, ENO1, ENO1-AS1, AGTRAP, ENSG00000288927, AC254633.1, RHCE, MACO1, ZNF593, C1orf232, S100PBP, YARS1, STK40, FOXJ3, LOC107984948, DYNLT4, BTBD19,
ENSG00000290041, TTC39A, ORC1, PRPF38A, ENSG00000224493, PSMA5, CHD1L, ANP32E, RNU2-17P, S100A10, S100A9, IL6R, IL6R-AS1, ENSG00000289103, DAP3, YY1AP1, RIT1, LMNA, SPTA1, CD84, ENSG00000289141, ENSG00000230124, RO60, UCHL5, LINC02608,
RRP15, ENSG00000213033, IBA57, AL161640.1, TBCE, LOC124904559, ENSG00000289994, LOC107984195, IL15RA, RNU6-535P, RAB18, ENSG00000223910, ASAH2, SRGN, PSAP, P4HA1, ANXA7, CCSER2, SNCG, ENTPD1-AS1, CCDC186, MIR2110, JAKMIP3, CTSD, AC068580.1,
ENSG00000250644, SLC67A1-AS, RRM1, AC011092.3, EIF4G2, LOC101928053, FAR1, PSMA1, ENSG00000256206, TRIM44, IFTAP, RAG2, PSMC3, ZFP91, ENSG00000255073, ENSG00000255139, OSBP, MRPL16, PPP1R14B, PPP1R14B-AS1, PPP2R5B, SLC25A45, DRAP1, C11orf68, YIF1A,
RNU1-84P, GSTP1, DHCR7, DHCR7-DT, ENSG00000291249, GAB2, DDIAS, CREBZF, ENSG00000287245, CRYAB, REXO2, MIR100HG, OR8B4, ENSG00000290695, TMEM218, ENSG00000289631, RNU6ATAC12P, NINJ2, RAD52, NCAPD2, MRPL51, PEX5, AC018653.1, STYK1, DERA,
AC023510.1, ENSG00000258017, TMBIM6, ATF1, KRT8, KRT18, TMT1B, AC073530.1, RNU4-65P, CAPS2, GLIPR1L1, AC121761.2, PAWR, ENSG00000286021, MIR1827, TCHP, TBX3, MAP1LC3B2, RFC5, BICDL1, CLIP1, ENSG00000289831, DENR, SBNO1, SBNO1-AS1,
MIR8072, ANKLE2, GOLGA3, SPART-AS1, SPART, TPT1, ENSG00000170919, AL160254.1, UCHL3, ENSG00000261553, LOC124903183, AL161896.1, TUBGCP3, LAMP1, ADPRHL1, ENSG00000256221, LRP10, PRMT5-DT, ENSG00000280129, PSMB5, BCL2L2, NUBPL, ENSG00000257155, FOXA1, TTC6,
LINC02331, SGPP1, GPX2, RBM25, MIDEAS, LOC100419503, NEK9, AL049780.2, ENSG00000284959, AL136040.2, AL049775.3, SYNE3, ZNF839, BLOC1S6, ENSG00000260170, MAPK6, MAPK6-DT, RPS13P8, SLTM, USP3, AC007950.2, AC103691.1, DPP8, HACD3, MAP2K1,
SNAPC5, AAGAB, IQCH, C15orf61, IQCH-AS1, ADPGK, PPCDC, SNUPN, ENSG00000260235, PSMA4, MORF4L1, ISG20, FLYWCH1, AC012676.3, ZNF500, ABCA15P, AC005632.6, AC099482.1, SULT1A2, SULT1A1, MAZ, AC009133.4, ZNF668, PHKB, ITFG1,
CHD9, MT2A, GOT2, ENSG00000245768, AC040174.2, ENSG00000260851, NOL3, FBXL9P, TMEM208, PSMD7, PSMD7-DT, ENSG00000278862, ATMIN, ANKRD11, TUBB3, AC092143.2, MIR22, TSR1, ENSG00000289388, TRPV3, PSMB6, CAMTA2, AC004771.3, ZNF594, ZNF594-DT,
ALOX12P2, DLG4, ACADVL, NEURL4, NAA38, CDRT8, ALDH3A2, SPAG5, ENSG00000227543, SUPT6H, SDF2, AC005899.8, SYNRG, AC243585.2, ENSG00000248807, RPL27, VAT1, RNU6-1137P, ENSG00000267446, UBE2Z, AC027801.3, RN7SKP14, SCPEP1, PSMC5, FTSJ3,
ERN1, ENSG00000289957, AMZ2P1, PRPSAP1, SEC14L1, SNHG20, SCARNA16, MIR6516, SEPTIN9, ENSG00000267737, BAIAP2, USP14, NEDD4L, RTTN, LOC105372180, TMEM259, RNU6-2, MIDN, AC012615.1, PLEKHJ1, SF3A2, MIR6789, GNA15-DT, DOHH, EEF2,
ENSG00000290068, MRPL4, CCDC159, ZNF20, AC011446.3, CYP4F3, ELL, UBA52, HSPB6, PROSER3, CAPNS1, SIRT2, NFKBIB, ITPKC, ENSG00000267188, ZNF229, APOC1, ERCC1, PPP1R15A, SNRNP70, RPL13A, IL4I1, ATF5, NUP62, MYADM,
CNOT3, AC010327.5, AC010327.7, SSC5D, ZNF460-AS1, ZNF837, ZBTB45, ID2, ODC1, GREB1, RNU6-370P, SF3B6, FAM228B, BABAM2, RBKS, MEMO1, SLC30A6, SLC30A6-DT, RNU6-951P, LINC02613, SRSF7, GEMIN6, LINC01914, RTN4, PUS10,
PEX13, PCBP1-AS1, PCBP1, SH2D6, MAT2A, PARTICL, ANKRD39, UNC50, COA5, TSGA10, CHCHD5, SLC20A1, ENSG00000237753, AC068282.2, PLEKHB2, MTND5P23, UBXN4, LOC124900532, LOC105373682, RIF1, AC006460.1, TYW5, MAIP1, ADAM23, ENSG00000229647,
SMARCAL1, ENSG00000235042, ENSG00000230385, PSMD1, SRXN1, UBOX5, FASTKD5, ENSG00000274949, NANP, ZNF337-AS1, TTLL9, NECAB3, AL121906.1, SPAG4, MANBAL, SNHG17, SGK2, RIPOR3-AS1, PFDN4, RUNX1-AS1, CBR1, ENSG00000289001, MORC3, AP000692.2, GNB1L,
RTL10, ENSG00000289960, TANGO2, ZNRF3-AS1, EGOT, SH3BP5, NGLY1, OXSM, STT3B, ENSG00000288926, LRRFIP2, MAP4, IQCF1, GLYCTK, AC097015.1, PSMD6, GBE1, NSUN3, DHFR2, TOMM70, MYLK, RPN1, ACAD9-DT, ACAD9, CDV3,
AMOTL2, RPL22L1, AC061708.1, NMRAL2P, ETV5, SDHAP2, NAA50P2, ACOX3, LOC100422188, RMP24P1, LINC02945, JADE1, SLC7A11, SCOC, AC097375.5, ENSG00000248118, AC026785.3, AC022447.1, ENSG00000177738, HMGCS1, F2RL2, DMGDH, BHMT2, CHD1, LOC100289230,
GIN1, PPIP5K2, HSPA9, PSD2-AS1, VTRNA1-3, ARAP3, ENSG00000289478, LINC02159, AC091820.2, ENSG00000253428, LINC01484, PRR7, CLK4, RUFY1, HNRNPH1, SQSTM1, ENSG00000233937, EXOC2, ENSG00000271727, MIR4645, RREB1, LNC-LBCS, KIAA0319, TDP2, ACOT13,
LINC02828, H4C3, VN1R13P, ENSG00000237154, AL031118.1, H4C12, CLIC1, PRRT1, PPT2, PPT2-EGFL8, LOC100507547, ENSG00000285085, HLA-DOB, FKBP5, KCTD20, PXT1, GLO1, SLC22A7, HSP90AB1, SCAT8, RNU6-411P, IBTK, ORC3, RARS2, ATG5,
TAAR9, LOC124900217, RNA5SP222, ENSG00000289851, ENSG00000236591, SNX9, TBXT, LNCDAT, MICALL2, ENSG00000225981, AC006483.2, IL6, IL6-AS1, IGF2BP3, GARS1, MPLKIP, SUGCT, STK17A, TMED4, AC004938.2, ZNF713, TPST1, CDK14, SLC25A13, PTCD1,
CPSF4, TRIP6, MIR6875, ENSG00000290116, CAV2-DT, POT1, ENSG00000224897, ENSG00000242162, LUC7L2, FMC1, FMC1-LUC7L2, TBXAS1, ENSG00000272661, AC079200.1, DMTN, SLC25A37, AC107373.3, CLU, AC068931.1, ASH2L, RNU6-323P, LINC03042, ENSG00000289853, RP1, TGS1,
TMEM68, LACTB2, XKR9, ENSG00000285579, LINC02849, RBM12B, RBM12B-DT, RBM12B-AS1, RPS23P1, ENSG00000253669, RPL5P24, ENSG00000251003, PLEC, EXOSC4, AC109322.1, ENSG00000290230, SHARPIN, MAF1, AL354977.1, KDM4C, IFT74, PLAA, TOMM5, ENSG00000256966, DCAF10,
ZFAND5, UBQLN1, UBQLN1-AS1, RMI1, ISCA1, TUT7, TBC1D2, AL390962.1, GSN, NR6A1, GOLGA1, PPP6C, TRUB2, COQ4, HUWE1, ENSG00000223546, PLS3, PLS3-AS1, SSU72, CDK11B, FO704657.1, ACOT7, PLEKHG5, ENSG00000237436, RERE,
ENSG00000232912, ENSG00000232663, TARDBP, FBXO2, FBXO44, FBXO6, DHRS3, ENSG00000270620, ALDH4A1, SH2D5, AL663074.1, GALE, SH3BGRL3, PHACTR4, AC092265.1, MATN1-AS1, RN7SL371P, MTMR9LP, SMIM12, NCDN, KIAA0319L, MNMIP1, MRPS15, MIR6732, CTPS1,
SLC2A1, SLC2A1-DT, ATP6V0B, ENSG00000285649, EIF2B3, TOE1, MUTYH, KLHL27, LRRC41, UQCRH, CDKN2C, KTI12, AL445685.1, ENSG00000285839, CC2D1B, AL513218.2, ITGB3BP, EFCAB7, JAK1, ENSG00000288804, ZRANB2, ZRANB2-DT, IFI44L, HFM1, MTF2,
MIR760, BCAR3, AL049796.1, SLC44A3-AS1, CLCC1, TAF13, AL356488.2, SCARNA2, ATXN7L2, AL450468.2, RBM15, RBM15-AS1, LOC101928718, DDX20, RSBN1, AL137856.1, AL136376.1, LIX1L, BOLA1, H2AC21, ENSA, LOC112268239, CDC42SE1, MLLT11, PSMB4,
S100A4, CRTC2, SLC39A1, PMVK, AL451085.1, ADAM15, SLC50A1, ASH1L, MSTO1, TAGLN2, VANGL2, F11R, NDUFS2, MPZ, DUSP12, ATF6, ATF6-DT, UAP1, ENSG00000259788, NUF2, RGS5, LOC127814295, TADA1, FIRRM, METTL18,
SCYL3, SUCO, DARS2, CENPL, ZBTB37, GAS5, RC3H1, RC3H1-DT, CACYBP, LOC105371622, C1orf220, SOAT1, MR1, ENSG00000289573, EDEM3, IVNS1ABP, ENSG00000273004, RGS2, CDC73, DDX59, PPP1R12B, SYT2, RABIF, SNRPE, PIK3C2B,
TMCC2, EIF2D, ENSG00000271680, RCOR3, SLC30A1, AC092803.4, AC092803.1, ENSG00000226036, AL513314.1, HHIPL2, MIA3, CAPN2, SEPTIN7P13, ENSG00000291068, WDR26, SDE2, ENSG00000289341, LINC01703, ENSG00000275406, COQ8A, OBSCN-AS1, ENSG00000289377, LYST, HEATR1, MTR,
ZNF669, ENSG00000290683, ZNF672, WDR37, PFKP, MANCR, LINC00707, ENSG00000285988, ENSG00000238266, LINC00706, ENSG00000285845, TAF3, VIM, HACD1, STAM, STAM-DT, ENSG00000289412, KIF5B, ITGB1-DT, ERCC6, RHOBTB1, HK1, ENSG00000289592, DNAJB12, SEC24C,
LOC124902453, CAMK2G, DUSP13B, VDAC2, LINC00857, BMPR1A, AC067750.1, IFIT3, HHEX, FRA10AC1, ENSG00000288526, PAWRP1, TCTN3, TM9SF3, MORN4, SLC25A28, ENSG00000260475, ENTPD7, AL133353.1, SCD, ENSG00000231188, NPM3, NFKB2, BORCS7, ENSG00000270316,
AL358790.1, DUSP5, SHOC2, BBIP1, GPAM, PRDX3, MCMBP, EEF1AKMT2, ENSG00000258539, C10orf143, AL162274.1, PWWP2B, ENSG00000226900, TUBGCP2, ZNF511, ZNF511-PRAP1, RIC8A, SIRT3, PSMD13, PKP3, DEAF1, TALDO1, SLC25A22, CD151, CHID1,
PRADX, KCNQ1OT1, CDKN1C, RHOG, TRIM6, TRIM6-TRIM34, DENND2B, TMEM41B, SBF2, ENSG00000254554, RNF141, IRAG1-AS1, CTR9, ZBED5, ZBED5-AS1, MICAL2, ENSG00000254791, LDHA, SPTY2D1, ENSG00000254453, EIF3M, C11orf91, NAT10, CAT, PDHX,
APIP, ALKBH3-AS1, AC087521.3, ARFGAP2, SLC39A13, TMEM109, TMEM109-DT, FADS2, FADS1, MIR1908, FADS3, FTH1, ENSG00000279491, ROM1, EML3, BSCL2, TMEM179B, AP001160.3, WDR74, ATL3, MACROD1, STIP1, ENSG00000289486, FRMD8, ENSG00000279243,
AP000769.6, ENSG00000290061, RELA, RELA-DT, SF3B2, PC, CDK2AP2, ENSG00000289343, NDUFV1, NDUFV1-DT, LTO1, FADD, ARAP1, RAB6A, RPS3, SNORD15A, PAK1, CCDC90B, ENSG00000255234, PICALM, EED, ENSG00000288809, CTSC, LOC101929174, CEP126,
TMEM123, TMEM123-DT, ATP5MG, AP001267.1, ENSG00000285827, AP001267.4, USP2, GRIK4, TIRAP, PRDM10, PRDM10-DT, ERC1, AC004803.1, FOXM1, RHNO1, GAPDH, C1RL, C1RL-AS1, ZNF705A, CLEC9A, ENSG00000256803, ETV6, LRP6, WBP11, C12orf60,
STRAP, MGST1, PIK3C2G, C2CD5, ENSG00000250166, ETNK1, ETNK1-DT, ENSG00000255968, CAPRIN2, LINC00941, AC010198.1, YAF2, PPHLN1, SCAF11, ENSG00000289046, SLC38A1, SLC38A2, SLC38A2-AS1, AC008083.3, ENSG00000257906, RPAP3, ENSG00000257433, HDAC7, SENP1, PFKM,
CCNT1, ENSG00000271547, POU6F1, EIF4B, IGFBP6, MYG1, AAAS, PCBP2, ATF7, ATF7-NPFF, ATP5MC2, BLOC1S1, ENSG00000258311, CD63, CD63-AS1, MMP19, PYM1, MYL6B, ENSG00000144785, CNPY2, R3HDM2, R3HDM2-DT, GLI1, B4GALNT1, TSFM,
PPM1H, XPOT, LEMD3, SLC35E3, MDM2, CCT2, MIR3913-1, MIR3913-2, BEST3, ATXN7L3B, AC025257.1, AC138331.1, METTL25, CCDC59, AC084365.1, NDUFA12, METAP2, LINC02410, LINC02453, ACTR6, UQCC6, ALDH1L2, WASHC4, CORO1C, KCTD10,
C12orf76, ALDH2, MAPKAPK5, MAPKAPK5-AS1, ENSG00000292259, ERP29, TMEM116, TRAFD1, RASAL1, RNFT2, SUDS3, LOC124903031, PRKAB1, PRKAB1-AS1, GCN1, TRIAP1, GATC, COQ5, MLEC, C12orf43, AC084018.1, MLXIP, DIABLO, VPS37B, RILPL1,
DDX55, SFSWAP, PUS1, ENSG00000255992, CHFR, ENSG00000236617, ZNF268, PSPC1, MIPEP, PCOTH, PARP4, RNF6, AL138966.2, SLC46A3, UBL3, HMGB1, USPL1, VWA8, VWA8-AS1, CCDC122, LACC1, SUCLA2, NUDT15, MED4, RB1,
RB1-DT, UGGT2, ENSG00000229938, COL4A2-AS1, ENSG00000290808, ARHGEF7, AL353704.1, ZNF219, METTL3, PRMT5, IPO4, AL136295.17, TINF2, ENSG00000289979, RABGGTA, AL096870.6, AL096870.8, DHRS1, NOP9, AL356756.1, AP4S1, STRN3, HECTD1, HEATR5A, HEATR5A-DT,
RNU6-8, SRP54, PSMA6, MIA2, FBXO33, LOC105370460, ENSG00000214900, VCPKMT, DMAC2L, PSMC6, GMFB, FBXO34, FBXO34-AS1, JKAMP, MNAT1, HIF1A, ENSG00000258777, PALS1, VTI1B, ZFP36L1, SLC39A9, ERH, SRSF5, ENSG00000258813, COQ6,
FAM161B, TMED10, AL691403.2, FOS, GPATCH2L, AC016526.4, ADCK1, GALC, ENSG00000258826, HISLA, PSMC1, CALM1, ENSG00000287663, UBR7, GON7, BTBD7, UNC79, ENSG00000225746, RTL1, DYNC1H1, HSP90AA1, EIF5, ENSG00000291313, MARK3, BRF1,
CYFIP1, TUBGCP5, NSMCE3, KLF13, BMF, BUB1B, EIF3J, EIF3J-DT, SORD, SHF, AC051619.8, GALK2, COPS2, ENSG00000259467, GABPB1, GABPB1-IT1, CYP19A1, ZNF280D, GCNT3, ZNF609, PLEKHO2, ENSG00000249240, MIR4512, SMAD6, RNU6-1,
TLE3, SENP8, PKM, CELF6, ENSG00000273025, ARIH1, ENSG00000261423, ADPGK-AS1, CLK3, AC100835.1, RPP25, ENSG00000279235, EFL1, CPEB1, CPEB1-AS1, C15orf40, ENSG00000288850, ENSG00000260608, UBE2Q2P1, LINC00933, SEC11A, ZNF592, RN7SL346P, AC021422.1, ENSG00000289017,
NR2F2-AS1, NR2F2, ARRDC4, SPATA41, SNRPA1, SNRPA1-DT, TM2D3, ENSG00000289028, LUC7L, AL023881.1, RAB11FIP3, CAPN15, ENSG00000277142, METTL26, JMJD8, SSTR5, SSTR5-AS1, GFER, MLST8, RNPS1, ENSG00000260778, SRRM2, LOC101929566, ZNF200, NAA60,
ENSG00000263212, DNAJA3, UBALD1, MGRN1, CARHSP1, AC087190.2, GSPT1, AC010333.3, BMERB1, RPS15A, COQ7, COQ7-DT, ERI2, ENSG00000283421, ENSG00000291073, EEF2K, POLR3E, PALB2, DCTN5, TNRC6A, ARHGAP17, ENSG00000260714, XPO6, ATXN2L, AC145285.3,
SPNS1, ENSG00000261067, CDIPT, CDIPTOSP, AC120114.2, ZNF48, RNU6-416P, STX4, ZNF646, FUS, ARMC5, AC026471.1, VPS35, ORC6, LONP2, LOC105371240, CHD9NB, AKTIP, AC109462.1, BBS2, POLR2C, CFAP263, TK2, ATP6V0D1, ATP6V0D1-DT,
ACD, PARD6A, CENPT, NRN1L, SLC7A6, NIP7, COG8, DDX19B, DDX19A, DDX19A-DT, VAC14, IST1, TMEM170A, ENSG00000261717, MON1B, AC092130.1, ZDHHC7, GSE1, ENSG00000268804, AC093519.2, MAP1LC3B, GALNS, TRAPPC2L, GLOD4, MRM3,
PAFAH1B1, CLUH, AC005696.1, HASPIN, ZZEF1, CYB5D2, UBE2G1, MYBBP1A, SPAG7, RABEP1, C1QBP, MED31, C17orf100, DVL2, GPS2, KCTD11, ZBTB4, FXR2, SHBG, SAT2, CYB5D1, PER1, MYH10, ZNF18, ENSG00000289910,
ENSG00000230647, AC013248.1, PMP22, AC005703.2, PIGL, UBB, PLD6, DRC3, TOM1L2, SACK1G, B9D1, AC124066.1, RPS2P46, AC068418.1, TNFAIP1, IFT20, FAM222B, CPD, ATAD5, RPS17P3, TEFM, LRRC37B, PSMD11, SLFN12, MIR4734,
AC006449.6, PIP4K2B, RPL23, SNORA21, CDK12, PNMT, CASC3, RARA, P3H4, FKBP10, STAT5B, COASY, PSME3, LOC124904138, LINC00910, ENSG00000288909, DHX8, ETV4, WHSC1L2P, G6PC3, NMT1, DCAKD, HEXIM1, AC142472.1, ENSG00000261575,
ENSG00000291018, KPNB1, AC018521.3, NFE2L1, HOXB3, AC103702.1, ENSG00000248278, SPOP, SLC35B1, AC015795.1, RSAD1, ANKRD40, CUEDC1, MIR142, DHX40, VMP1, PTRH2, RNFT1, RNFT1-DT, SMARCD2, DDX5, BPTF, KPNA2, ENSG00000227036, RAB37,
MRPL58, JPT1, MRPS7, GGA3, SLC25A19, TRIM65, AC087289.2, AANAT, UBE2O, SOCS3, SOCS3-DT, TBC1D16, EIF4A3, ENSG00000279259, ACTG1, HGS, ARL16, P4HB, CENPX, RAC3, SECTM1, THOC1, ENSG00000263884, TGIF1, ENSG00000263627,
VAPA, AP005271.1, TUBB6, IMPACT, SS18, MAPRE2, TPGS2, KIAA1328, MIR4320, ENSG00000276397, FSTL3, PTBP1, ABCA7, ENSG00000279753, ENSG00000288704, AC005329.3, RPS15, ATP8B3, CSNK1G2, GADD45B, AC092068.2, SLC39A3, ENSG00000267001, SIRT6, ANKRD24,
DPP9, FEM1A, AC005523.1, NRTN, ENSG00000289543, GTF2F1, MIR6790, ENSG00000214347, KHSRP, MCOLN1, PNPLA6, TIMM44, AC010336.8, ZNF558, MBD3L1, AC008734.2, ILF3, ILF3-DT, DNM2, MIR638, ELOF1, CALR, GADD45GIP1, ENSG00000267598, DNAJB1,
TECR, MIR639, AC005785.1, AKAP8, AKAP8L, CYP4F11, KLF2-DT, MYO9B, HAUS8, ARRDC2, GATAD2A, POP4, ANKRD27, RGS9BP, NUDT19, ENSG00000267475, LSM14A, FXYD5, NFKBID, ACTN4, ENSG00000267375, HNRNPL, GMFG, SAMD4B, AC011445.2,
C19orf47, EXOSC5, BCKDHA, ENSG00000289115, DEDD2, GSK3A, ENSG00000279539, ERF, ENSG00000268643, MEGF8, PLAUR, ZNF222, ENSG00000267022, ENSG00000267144, PPP1R13L, POLR1G, RTN2, QPCTL, SNRPD2, CALM3, PPP5D1P, DACT3, DACT3-AS1, LOC124904731, NAPA,
ENSG00000278999, SPHK2, RPL18, RCN3, PTOV1, PTOV1-AS1, MYH14, JOSD2, PRPF31, TFPT, TSEN34, HSPBP1, ZNF524, FIZ1, ZNF460, ZNF547, TRAPPC2B, ENSG00000268133, ZNF586, ZNF552, ZNF544, ENSG00000283515, ZSCAN22, LOC105372480, ENSG00000268230,
RPL23AP79, TMEM18, EIPR1, RNASEH1, RNASEH1-DT, ENSG00000286905, ID2-AS1, AC093904.1, KLF11, SNORA80B, NOL10, RN7SL832P, E2F6, MIR3681HG, ENSG00000290030, NBAS, DDX1, UBXN2A, HADHA, HADHB, AGBL5, AGBL5-AS1, EIF2B4, SNX17, ZNF513,
FOSL2, AC074011.1, PPP1CB, LOC100505774, YPEL5, DPY30, ENSG00000288937, LTBP1, CDC42EP3, ATL2, COX7A2L, ENSG00000239332, CALM2, ENSG00000273269, ERLEC1, ENSG00000115239, PSME4, HMGB1P31, PRORSD1P, CCDC88A, VRK2, AC068193.1, REL, REL-DT, CCT4,
UGP2, SERTAD2, RAB1A, LOC105369167, LINC01829, LINC01888, NFU1, MXD1, PCYOX1, TIMCC, AC022201.2, NAGK, AC007881.3, MCEE, MPHOSPH10, ZNF638, SPR, CCT7, MTHFD2, AC073263.2, TTC31, CCDC142, DOK1, LOXL3, MRPL19,
KCMF1, AC062037.3, VAMP8, POLR1A, PTCD3, KDM3A, EIF2AK3, MRPS5, ENSG00000204685, LIPT1, ENSG00000273155, RANBP2, ZC3H6, CCDC93, ENSG00000279227, GPR39, CCNT2, ENSG00000224043, ZRANB3, DARS1, DARS1-AS1, AC009951.5, ACVR1, PSMD14, PSMD14-DT,
AC008063.2, DLX1, LINC01960, INPP1, NABP1, ENSG00000288900, COQ10B, CLK1, CFLAR, ALS2, FAM117B, ENSG00000223725, CREB1, LOC105373854, LINC00607, TNS1, TMBIM1, CATIP, CNPPD1, ENSG00000290093, ZFAND2B, DNAJB2, OBSL1, RHBDD1, ENSG00000290086,
SCYGR1, SP100, COPS7B, EIF4E2, TIGD1, MIR5001, PER2, ENSG00000283635, ASB1, ANKMY1, MTERF4, ENSG00000289253, HDLBP, SEPTIN2, ATG4B, THAP4, DTYMK, NRSN2-AS1, RBCK1, SNRPB, ZNF343, IDH3B, ENSG00000228293, BFSP1, DSTN,
RPL17P1, XRN2, AL117332.1, ID1, CDK5RAP1, ENSG00000288878, EIF2S2, XPOTP1, AHCY, GGT7, EDEM2, SCAND1, DLGAP4, TGIF2, DLGAP4-AS1, SACK1D, TOX2, OSER1, OSER1-DT, SERINC3, STK4, STK4-DT, RNU6ATAC38P, ACOT8, ZSWIM3,
CTSA, NEURL2, PCIF1, NCOA3, SNORD12, SNORD12B, ENSG00000277967, SPATA2, CEBPB, CEBPB-AS1, ADNP, RTF2, FAM217B, PPP1R3D, NKAIN4, ARFGAP1, RTEL1, PRPF6, C20orf204, TCEA2, NRIP1, MIR99AHG, AF124730.1, SOD1, ENSG00000234509,
ENSG00000237945, RCAN1, CBR3-AS1, HLCS, ETS2, PKNOX1, ENSG00000260924, ENSG00000289481, HIRA, UFD1, CDC45, THAP7, THAP7-AS1, RSPH14, ENSG00000289489, RHBDD3, EWSR1, PES1, PISD, PRR14L, RPL17P52, APOL2, MYH9, PLA2G6, LOC124905119,
CCDC134, NDUFA6, NDUFA6-DT, CYB5R3, KIAA0930, ATXN10, BX539320.1, CRBN, LOC124906209, THUMPD3, AC026191.1, CRELD1, GHRL, VGLL4, TIMP4, RAF1, ENSG00000290072, RBSN, ENSG00000289750, RNU6-454P, NR1D2, TOP2B, MIR4442, AZI2, ZCWPW2,
ENSG00000283563, OSBPL10-AS1, DYNC1LI1, MLH1, EPM2AIP1, XYLB, CSRNP1, AC092053.2, KIAA1143, KIF15, CCDC12, NBEAL2, SETD2, ENSG00000227398, DHX30, COL7A1, NDUFAF3, DALRD3, GNAI2, LINC03143, RBM15B, ENSG00000240708, SLMAP, RPP14, HTD2,
ATXN7, RNU1-62P, LINC02070, PROS1, ARL13B, GABRR3, TBC1D23, AC129803.1, NIT2, ENSG00000240766, CCDC80, LINC02042, GSK3B, GSK3B-DT, LRRC58, BTNL12P, PARP14, ISY1, ISY1-RAB43, ENSG00000288996, TMCC1, ATP2C1, NME9, ZBTB38, SLC9A9,
DIPK2A, RNF13, SERP1, EIF2A, LOC101928105, SIAH2, ENSG00000289005, ENSG00000289885, ARHGEF26, ARHGEF26-AS1, SSR3, ENSG00000240875, CCNL1, KPNA4, KRT8P12, TOMM22P6, PRKCI, EIF5A2, FNDC3B, SNHG33, ABCF3, EIF4G1, IGF2BP2, TRA2B, BCL6,
ENSG00000214145, ENSG00000224614, PIGG, ZNF721, ATP5ME, MYL5, SLC49A3, FAM193A, CPEB2-DT, MED28, MED28-DT, LOC105374524, WDR19, ENSG00000249207, UGDH, UGDH-AS1, ATP8A1, ENSG00000260519, ATP10D, ENSG00000286294, TMEM165, SRD5A3-AS1, ENAM, CXCL8, LOC101928893,
HELQ, MRPS18C, GPAT3, AFF1, SPP1, UBE2D3, CISD2, CYP2U1-AS1, GTF2IP12, ENSG00000291203, AC078850.2, USP38, USP38-DT, TRIM2, ETFDH, C4orf46, CLCN3, AC020551.1, TENM3, CDKN2AIP, IRF2, SLC9A3-OT1, ENSG00000225138, ENSG00000188002, SDHAP3,
MTRR, FASTKD3, MARCHF6-DT, MARCHF6, ENSG00000250984, TTC23L, TTC23L-AS1, DNAJC21, NADK2, AC008957.2, TTC33, PRKAA1, ENSG00000288911, AC008875.3, ENSG00000251131, SMIM15, ENSG00000251279, ZSWIM6, ENSG00000288936, ERBIN, ENSG00000269961, CDK7, MCCC2, MAP1B, ENSG00000285804,
TNPO1, NSA2, GFM2, HOMER1, RPS23, CETN3, CETN3-AS1, ELL2, AC104123.1, FBXL17, ENSG00000286503, WDR36, AC008572.1, ENSG00000224032, SNORA13, YTHDC2, HSD17B4, SRFBP1, SNX24, SLC22A4, SHROOM1, SKP1, XTBD1, SEC24A, PAIP2,
SLC23A1, UBE2D2, AC008667.3, HBEGF, ANKHD1-DT, ANKHD1, ANKHD1-EIF4EBP3, TAF7, ENSG00000288095, DIAPH1, RNF14, DPYSL3, FBXO38, ENSG00000247199, RNU6-732P, CSNK1A1, SLC26A2, SYNPO, RNF145, AC134043.2, ENSG00000254186, NPM1, STK10, LOC105377727, ENSG00000288737,
ATP6V0E1, CREBRF, BNIP1, ENSG00000253172, STC2, CPLX2, KIAA1191, FGFR4, MXD3, ENSG00000246334, PDLIM7, MAPK9-DT, TRIM41, MIR4638, RACK1, SNORD95, ECI2, AL136309.4, ECI2-DT, GCNT2, TMEM14C, NOL7, ENSG00000261071, MYLIP, NUP153,
ENSG00000272269, E2F3, H2AC4, H2BC11, H2AC11, H2BC15, H2AC15, ZNF165, AL121944.1, HCG15, AL662791.1, GNL1, PPP1R18, VWA7, WHR1, DXO, ENSG00000289975, HCG25, SNRPC, ZNF76, SRPK1, CDKN1A, DINOL, PIM1, BTBD9,
TREML4, CUL7, ENSG00000219222, SLC35B2, AARS2, IL17A, KILH, PTP4A1, AL135905.1, LOC128125822, IMPG1, LINC02542, UBE2J1, AL138731.1, CCNC, PRDM1, CD164, AL359711.2, AMD1, HDAC2, ENSG00000228624, DSE, PKIB, HINT3, CENPW,
RPS12, SNORD101, SNORA33, SNORD100, SGK1, IFNGR1, LINC02539, REPS1, HIVEP2, RNA5SP221, SF3B5, STXBP5-AS1, PLEKHG1, MTHFD1L, ENSG00000275419, ARID1B, PSMB1, EIF3B, GNA12, AP5Z1, ANKMY2, TSPAN13, KLHL7, ENSG00000230658, TRA2A,
SKAP2, HIBADH, MATCAP2, EPDR1, NUDCD3, PPIA, SNHG15, UPP1, RABGEF1P1, ENSG00000289177, GTF2IRD1P1, LOC105375344, POM121, AC211476.2, BUD23, DNAJC30, HSPB1, ENSG00000232756, SRI, AC003991.1, LMTK2, ARPC1B, GNB2, MUC12-AS1, PLOD3,
FIS1, CUX1, RINT1, NAMPT, DLD, DNAJB9, THAP5, CAV1, ENSG00000004866, ST7-OT4, ST7-AS1, ENSG00000273596, ENSG00000288635, ASB15, ENSG00000289434, RBM28, RNU7-27P, HILPDA, HILPDA-AS1, ENSG00000273184, METTL2B, CALU, NRF1, AC078846.1, TMEM140,
CYREN, AC083862.2, STMP1, SLC37A3, NDUFB2, NDUFB2-AS1, TPK1, ZNF398, ZNF212, ZNF767P, ABCB8, PRKAG2, GALNT11, LMBR1, ESYT2, DLGAP2-AS1, CLN8, KBTBD11-OT1, AF131216.5, MIR3926-1, MIR3926-2, CHMP7, CCDC25, PBK, LOC100130612,
DCTN6, DCTN6-DT, GTF2E2, UBXN8, NRG1, MAK16, SPIDR, CEBPD, RNU6-519P, SDCBP, NSMAF, PDE7A, ENSG00000272192, AC084082.1, ADHFE1, ENSG00000285791, AC009879.4, ENSG00000245910, ARFGEF1, ARFGEF1-DT, RDH10-AS1, OTUD6B, OTUD6B-AS1, NDUFAF6, CFAP418,
CFAP418-AS1, RNU6-914P, VPS13B, VPS13B-DT, ANKRD46, YWHAZ, ENSG00000253395, ENSG00000253633, ENSG00000253320, OXR1, ENSG00000253819, ZHX1, RNF139, RNF139-DT, NDUFB9, TATDN1, PCAT2, ENSG00000254275, LOC124902027, ASAP1, SNORA72, EFR3A, AC083843.2, ENSG00000289405, PTK2,
ENSG00000253266, DENND3-AS1, SLC45A4, LINC01300, THEM6, LNCOC1, CPSF1, AC233992.3, VPS28, PPP1R16A, SLC33A2, ZNF251, AL137071.1, PLGRKT, ERMP1, CAAP1, RIGI, APTX, UBAP1, ATOSB, RUSC2, ENSG00000287287, TESK1, ENSG00000288586, LOC101926948
